Gene list: Hidradenitis suppurativa
Species: Homo sapiens
Database: Enrichr library Jensen DISEASES
Set type: genes associated with a disease
Resource: http://diseases.jensenlab.org/

Genes (9):
- DEFB103A (defensin beta 103A)
- DEFB103B (defensin beta 103B)
- ELOVL7 (ELOVL fatty acid elongase 7)
- NCSTN (nicastrin)
- PSENEN (presenilin enhancer, gamma-secretase subunit)
- RPS28 (ribosomal protein S28)
- SULT1B1 (sulfotransferase family 1B member 1)
- TNF (tumor necrosis factor)
- TNFRSF1B (TNF receptor superfamily member 1B)
